Organism: Mus musculus
Source: MSigDB 2026.2.Mm, Mammalian Phenotype Ontology

Members (7):
Cd36, Epm2a, Fabp3, Lmbrd1, Plin5, Thrb, Txnip

Gene list: MP_INCREASED_CARDIAC_MUSCLE_CELL_GLUCOSE_UPTAKE
increased ability of the cells of the heart muscle to take in glucose
Exact source: MP:0030018
